# cytosolic ribosome assembly

Organism: Homo sapiens
Source: Gene Ontology annotations
Aspect: biological process
Evidence codes: IBA biological aspect of ancestor; IDA direct assay; IEA electronic annotation; IMP mutant phenotype

The aggregation, arrangement and bonding together of the large and small ribosomal subunits into a functional cytosolic ribosome. Distinct stages of this process take place first in the nucleolus, then in the nucleus and finally in the cytosol.

Genes annotated directly (6):
- DDX3X (DEAD-box helicase 3 X-linked): involved in, IMP PMID:22323517
- EIF6 (eukaryotic translation initiation factor 6): involved in, IMP PMID:21536732; IEA
- SBDS (SBDS ribosome maturation factor): involved in, IDA PMID:21536732; IEA
- C1QBP (complement C1q binding protein): involved in, IMP PMID:21536856
- EFL1 (elongation factor like GTPase 1): involved in, IMP PMID:21536732; IBA; IEA
- ZNF574 (zinc finger protein 574): involved in, IDA PMID:40328246

Further genes annotated to more specific terms (3):
ABT1 PRKDC XRCC5

Identifier: GO:0042256
Synonyms: mature ribosome assembly
Parent terms: is a ribosome assembly
Child terms with annotated genes: cytosolic small ribosomal subunit assembly (3)
